GO term: IRES-dependent translational initiation of linear mRNA
Species: Rattus norvegicus
Database: Gene Ontology annotations
Description: The process where translation initiation recruits the 40S ribosomal subunits via an internal ribosome entry segment (IRES) before an AUG codon is encountered in an appropriate sequence context to initiate linear mRNA translation.
Identifier: GO:0002192
Parent terms: is a cap-independent translational initiation of linear mRNA
Aspect: biological process
Evidence codes: IEA electronic annotation; ISO sequence orthology

Genes annotated directly (2):
- Eif4ebp1 (eukaryotic translation initiation factor 4E binding protein 1): involved in, ISO
- Rbm4 (RNA binding motif protein 4): involved in, IEA; ISO
